histone H4K20 monomethyltransferase activity
Homo sapiens, Gene Ontology annotations

Catalysis of the reaction: L-lysyl20-[histone H4] + S-adenosyl-L-methionine = H+ + N6-methyl-L-lysyl20-[histone H4] + S-adenosyl-L-homocysteine. This reaction is the addition of a methyl group to the unmethylated lysine residue at position 20 of histone H4, producing histone H4K20me.

Identifier: GO:0140944
Synonyms: histone H4K20 monomethylation; histone lysine N-monomethyltransferase activity (H4-K20 specific)
Parent terms: is a histone H4K20 methyltransferase activity
Aspect: molecular function
Evidence codes: EXP inferred from experiment; IEA electronic annotation; ISS sequence or structural similarity

Genes annotated directly (6):
- KMT5A (lysine methyltransferase 5A): enables, EXP PMID:12086618; EXP PMID:12121615; EXP PMID:15964846; EXP PMID:27338793; 1 more
- KMT5B (lysine methyltransferase 5B): enables, EXP PMID:24396869; IEA
- KMT5C (lysine methyltransferase 5C): enables, EXP PMID:24396869; IEA
- PRDM6 (PR/SET domain 6): enables, IEA
- PRDM9 (PR/SET domain 9): enables, IEA; ISS
- SETD4 (SET domain containing 4): enables, EXP PMID:31308046; IEA
